Organism: Homo sapiens
Source: Rat Genome Database Pathway Ontology annotations
Evidence codes: TAS traceable author statement

Genes annotated directly (9):
- AQP2 (aquaporin 2): TAS PMID:19096774
- AQP5 (aquaporin 5): TAS PMID:19096774
- AQP10 (aquaporin 10): TAS PMID:19096774
- AQP4 (aquaporin 4): TAS PMID:19096774
- AQP9 (aquaporin 9): TAS PMID:19096774
- AQP1 (aquaporin 1 (Colton blood group)): TAS PMID:19096774
- AQP7 (aquaporin 7): TAS PMID:19096774
- AQP3 (aquaporin 3 (Gill blood group)): TAS PMID:19096774
- AQP6 (aquaporin 6): TAS PMID:19096774

Pathway: water transport pathway
The pathways by which water flows into and out of the cell and into and out of sub-cellular compartments for multi-cellular organisms, mediated by members of the aquaporin family of water channels (WCP). The 13 members identified in mammals are grouped into three subfamilies: aquaporins, selective for water; aquaglyceroporins, permeable to both water and small molecules; superaquaporins, the sub-cellular aquaporins. WCPs belong to the superfamily of major intrinsic proteins (MIPs).
Identifier: PW:0000419
Parent terms: is a transport pathway
